Organism: Homo sapiens
Source: miEAA, GO Annotations indirect mature

microRNAs (3):
hsa-miR-193b-3p hsa-miR-1-3p hsa-miR-124-3p

microRNA set: axon arborization (GO:0140060)
